Gene set: 16536878-SuppTable2
Species: Homo sapiens
Database: Harmonizome dataset GeneSigDB Published Gene Signatures
Study: PMID:16536878
Link: http://genesigdb.org/genesigdb/signaturedetail.jsp?signatureId=16536878-SuppTable2
Set type: PubMedID
Association: gene-PubMedID associations by PubMedID of publication reporting gene signature
Measurement: association by data aggregation

Genes (174):
ACADSB, ACOX2, ACTG2, ADRA2A, ADRM1, AGTR1, AKR1C3, ALCAM, ALDH1A2, ANP32E, ANXA1, ANXA8, ANXA9, AOC3, ARPC5, ASAH1, ATP1A2, ATP6V1G1, B3GNT5, BECN1, BLVRA, BMP4, BPHL, BTG3, C4A,
CAV1, CBR1, CCNA2, CCND1, CCNE1, CCR5, CCR6, CCR7, CCR8, CD36, CDC14A, CDC14B, CDC20, CDH1, CDH3, CDK2AP1, CEACAM6, CES1, CHI3L2, CHIT1, COX6C, CP, CRABP1, CRAT, CRYAB,
CTPS1, CX3CL1, CX3CR1, CXCL1, CXCR4, CYB561, E2F1, EDN1, ENPP2, ENPP5, ERBB2, ESR1, ESR2, F3, FABP4, FABP7, FADS2, FBP1, FLT1, FMO2, FMO5, FMOD, FOXA1, FXYD3, FZD7,
GABRP, GALNT10, GATA3, GGH, GLDC, GNG11, GPD1, GPX3, GRB7, GSTP1, HMGCS2, HOXB5, HOXB6, HSD17B4, ID4, IGFBP2, INPP4B, ITGA7, ITM2C, JCHAIN, KCNK1, KIT, KRT17, KRT5, LAD1,
LAMC2, LAPTM4B, LPL, LRBA, MAP3K8, MCCC2, MCM3, MFGE8, MGRN1, MSX2, MT1X, MUC1, MYBL2, MYC, NAT1, NFIB, NPEPPS, NQO1, NRG1, PCDH9, PDGFA, PDK3, PGR, PLAAT4, PLAT,
POLR2F, PON3, PRAME, PRDX4, PRKACB, PTP4A2, PTPRK, PTPRN2, QDPR, RAB31, RERG, RGS5, S100A1, S100A8, SAA1, SCNN1A, SDC2, SELENBP1, SEMA3C, SIAH2, SLC5A6, SLC7A5, SLPI, SNCG, SORBS1,
SOX7, STARD3, STAT6, STK38, TCEA3, TCEAL1, TFF3, TFRC, TGFB2, TLE3, TMSB10, TNF, TNNI2, TOP2A, TP53BP2, TRIM29, UBE2C, VAV3, VGLL1, VWF, WWP1, XBP1, YBX3, YWHAZ
